open-angle glaucoma
Xenopus laevis, Alliance of Genome Resources disease annotations

A glaucoma characterized by optic nerve damage resulting in progressive loss of visual field and increased pressure in the eye due to trabecular blockage.

Identifier: DOID:1067
Synonyms: compensated glaucoma; compensative glaucoma; glaucoma simplex; Open Angle Glaucomas; simple glaucoma; wide-angle glaucoma
Parent terms: is a glaucoma
Child terms with annotated genes: primary open angle glaucoma (61); hydrophthalmos (2); low tension glaucoma (28)
Evidence codes: IEA electronic annotation

Associated genes (22):
- gmds.L (GDP-mannose 4,6-dehydratase L homeolog): implicated via orthology, IEA based on GMDS (Hsa)
- cdkn2b.S (cyclin-dependent kinase inhibitor 2B S homeolog): implicated via orthology, IEA based on CDKN2B (Hsa)
- optn.L (optineurin L homeolog): implicated via orthology, IEA based on OPTN (Hsa)
- optn.S (optineurin S homeolog): implicated via orthology, IEA based on OPTN (Hsa)
- myoc.S (myocilin, trabecular meshwork inducible glucocorticoid response S homeolog): implicated via orthology, IEA based on MYOC (Hsa)
- apoe.L (apolipoprotein E L homeolog): implicated via orthology, IEA based on APOE (Hsa)
- afap1.S (actin filament associated protein 1 S homeolog): implicated via orthology, IEA based on AFAP1 (Hsa)
- mthfr.L (methylenetetrahydrofolate reductase (NAD(P)H) L homeolog): implicated via orthology, IEA based on MTHFR (Hsa)
- il10.L (interleukin 10 L homeolog): marker via orthology, IEA based on IL10 (Hsa)
- il10.S (interleukin 10 S homeolog): marker via orthology, IEA based on IL10 (Hsa)
- meis2.S (Meis homeobox 2 S homeolog): implicated via orthology, IEA based on MEIS2 (Hsa)
- myoc.L (myocilin, trabecular meshwork inducible glucocorticoid response L homeolog): implicated via orthology, IEA based on MYOC (Hsa)
- apoe.S (apolipoprotein E S homeolog): implicated via orthology, IEA based on APOE (Hsa)
- tnf.S (tumor necrosis factor S homeolog): implicated via orthology, IEA based on TNF (Hsa)
- tnf.L (tumor necrosis factor L homeolog): implicated via orthology, IEA based on TNF (Hsa)
- meis2.L (Meis homeobox 2 L homeolog): implicated via orthology, IEA based on MEIS2 (Hsa)
- adrb2.L (adrenoceptor beta 2 L homeolog): implicated via orthology, IEA based on ADRB2 (Hsa)
- cdkn2b.L (cyclin-dependent kinase inhibitor 2B L homeolog): implicated via orthology, IEA based on CDKN2B (Hsa)
- adrb2.S (adrenoceptor beta 2 S homeolog): implicated via orthology, IEA based on ADRB2 (Hsa)
- afap1.L (actin filament associated protein 1 L homeolog): implicated via orthology, IEA based on AFAP1 (Hsa)
- gmds.S (GDP-mannose 4,6-dehydratase S homeolog): implicated via orthology, IEA based on GMDS (Hsa)
- mthfr.S (methylenetetrahydrofolate reductase (NAD(P)H) S homeolog): implicated via orthology, IEA based on MTHFR (Hsa)

Further genes annotated to more specific terms (61):
adipoq.S, acvr1.S, tbk1.L, cyp1b1.L, sod1.S, esr2.L, gstm1.S, cdkn1a.S, tbk1.S, lamb2.L, wdr36.S, mbl2.L, crp.2.L, mmp1.S, ogg1.L, cav1.S, cdkn1a.L, adipoq.L, mmp9.S, ntm.L, glul.S, adrb1.S, loxl1.L, crp.4.L, tp53.L,
ntf4.L, adrb1.L, mmp9.2.S, opa1.L, efemp1.L, mmp9.2.L, sod1.L, crp.L, ntm.S, opa1.S, glul.L, gstt1.L, bdnf.S, sod2.L, lamb2.S, efemp1.S, cyp1b1.S, cav2.L, col6a3.S, thbs1.L, wdr36.L, acvr1.L, cav2.S, col6a3.L, edn1.L,
sod2.S, nos3.L, ntf4.S, cav1.L, thbs1.S, mmp1.L, edn1.S, crp.2.S, bdnf.L, tp53.S, loxl1.S
